Organism: Homo sapiens
Source: ChEA3 tissue library, prostate
Content: genes co-expressed with the factor in samples of this tissue

Co-expressed genes (300):
TRMT6, IGF2BP2, RAD18, DUSP12, ASAP1, CAMSAP2, C1GALT1, DESI2, AP3M1, PSMD1, PAX6, CHRAC1, CYRIB, CDCP1, ADK, VRK2, TBC1D23, ALKBH8, ECD, TRMT5, NRBF2, CORO1C, CDC27, VEZF1, SOCS4,
CCT4, NOC3L, RBM27, CAPN2, UTP25, PLS3, EXOC2, WDR43, AGPS, VDAC2, CEBPZ, CLINT1, SPIRE1, WDCP, ACTR2, TAF1A, KIAA1549L, BZW1, SENP1, WDR36, PANX1, GTF3C3, FAM149B1, ASAP2, PATL1,
GPX8, MSH2, BUB1, STK17A, CUL2, TAF2, DNAJC9, SNX6, NUP153, FOSL1, NIN, WDR75, CEP170, UXS1, CCDC43, DYRK3, CISD1, CPSF3, OXTR, PPP2R5E, MAP4K4, SAR1A, NEDD1, PIGC, FUT8,
DDX50, PWP1, BZW1P2, ANLN, ZNF280C, INTS7, GORAB, GNPAT, ICMT, HIF1A, TAF1B, MTERF3, PNO1, C18ORF21, CHML, XRN2, ABHD5, NUDCD1, ITGB1, URB2, KIF14, OSBPL3, ANP32E, CIT, SRPK1,
OSGIN2, YES1, ETAA1, UTP20, PPP4R1, MCUB, ZBTB2, BMAL2, METTL4, NOL7, NAA30, TMEM156, SAMD8, MB21D2, RBBP5, DCAF13, UBASH3B, LAPTM4B, RIN1, GORASP2, FOXA2, RNMT, UTP3, ANKIB1, OPN3,
TFG, LIN9, TASOR, CHUK, CSTF2T, RBBP8, FANCM, FRMD5, MNAT1, CWC22, SUPT16H, MED21, ZNF184, MIS18A, GBE1, SKP2, PALB2, ERO1A, BRIP1, DEMA1, MET, ARSJ, SNAPC1, PCDHAC2, KPNA3,
CDYL, FBN2, PDE6D, PARD3, INTS13, IKBKE, KIF15, ASPM, TES, AGFG1, GPR39, FAM3C, PLCXD2, MOB1A, PLS1, DRAP1, CLP1, GNG12, MTIF2, DCBLD2, NOL10, ATL2, EXOC8, EIF2S1, CLTC,
SLC30A6, PYGL, NIPA1, SIPA1L1, EIF5, NTSR1, MSANTD3, MRPS10, PPARG, FOXN2, RBM22, MYO1B, DMKN, EPHA2, PCDHA12, MIMS1, BCAR3, DPF3, PROSER1, MYOF, ZFR, BORA, BUB3, TPM3, AL109923.1,
KIF18A, ZWINT, RAD21, IGF2BP3, SLC25A43, ANXA7, TBP, NEIL3, SLC38A2, RAB22A, CIP2A, IL18, PSMD14, PDCD6IP, PCGF6, CA5BP1, ITGA3, PAX9, BNIP3P4, RIPK2, PSMA3, MAN2A1, TNNT1, RNGTT, SPRED2,
ADGRE5, TFPI2, SEC24C, VIRMA, YWHAZ, ABLIM3, WAPL, PSMD12, AP5M1, BMI1, FRMD6, ADSS2, FBXO5, DPY19L1, MYL12B, MST1R, DCUN1D4, ACSL4, ZNF35, USP38, SMC6, P2RY2, COG2, MYH15, SMARCA5,
NAE1, GPHN, NOAZFP, NKRF, SERPINB7, TMX1, RRP1B, CUL3, PTDSS1, TTC27, CSNK2A2, KPNA4, SIX4, WDR35, PLEKHF2, EHD4, PFDN1, YOD1, MMD, EIF1AD, RINT1, RABIF, PDP1, COTL1, SGCE,
MAP3K7, ETV5, AP4E1, PSMD4P1, SLC20A1, LSM12P1, BRMS1, UBE2D1, ABRAXAS2, NIP7, TBC1D31, SERTAD2, GPAT3, C18orf54, MREG, INTS2, MTCL1, FJX1, PDCD10, EXT1, PRR11, TXLNG, CENPL, DSTNP1, MFAP1

Transcription factor: ZNF281 (zinc finger protein 281)
